L4-adult lethargus Ce
Caenorhabditis elegans, WormBase development annotations

The stage during L4-adult molt when an animal becomes lethargic, ceases pharyngeal pumping and synthesizes new cuticle under the old.

Identifier: WBls:0000039
Parent terms: is a occurrent; is a C. elegans life stage occurring during larval stage; part of L4-adult molt Ce

Genes expressed at this stage (2):
- ina-1 (Integrin alpha ina-1): WBPaper00050256
- lov-1 (Location of vulva defective 1): WBPaper00003680; WBPaper00005642

Genes expressed at this stage: WBPaper00045960 (5):
- abu-11 (Activated in Blocked Unfolded protein response)
- abu-15 (Activated in Blocked Unfolded protein response)
- abu-5 (Activated in Blocked Unfolded protein response)
- abu-6 (Activated in Blocked Unfolded protein response)
- pqn-57 (Prion-like-(Q/N-rich)-domain-bearing protein)
